Norovirus Hu/GII.4/Ohio/7G/2012/USA full_polyprotein 1..1699
Homo sapiens, Enrichr library Virus-Host PPI P-HIPSTer 2020

Set type: human proteins that interact, or are predicted to interact, with a virus or viral protein
Resource: http://phipster.org/

Genes (49):
ABL1, APP, ATM, BAG3, BRCA1, CALR, CBX5, CD8A, CTNNB1, CUL1, CUL3, DIAPH1, ELAVL1, EP300, ESR1, EVL, EZR, FASLG, FN1, GRB2, HSP90AA1, HSP90AB1, LILRB1, MSN, NPM1,
PFAS, PKM, PLEC, SFN, SQSTM1, SRC, SRPK2, STAT1, STAT3, TAP2, TARS1, TERF1, TERF2, TP53, TRAF2, VARS1, VCAM1, VCP, YWHAB, YWHAE, YWHAG, YWHAH, YWHAQ, YWHAZ
